# regulation of response to tumor cell (GO:0002834)

Organism: Homo sapiens
Source: miEAA, GO Annotations indirect mature

microRNAs (20):
hsa-miR-454-3p, hsa-miR-130a-3p, hsa-miR-5011-5p, hsa-miR-448, hsa-miR-4671-3p, hsa-miR-3666, hsa-miR-301b-3p, hsa-miR-190a-3p, hsa-miR-5580-3p, hsa-miR-214-3p, hsa-miR-4295, hsa-miR-218-5p, hsa-miR-130b-3p, hsa-miR-103a-3p, hsa-miR-301a-3p, hsa-miR-34a-5p, hsa-miR-376c-3p, hsa-miR-124-3p, hsa-miR-107, hsa-miR-1277-5p
